Organism: Saccharomyces cerevisiae
Source: YeastCyc, ConsensusPathDB

Genes (1):
- FDH1 (formate dehydrogenase (NAD+))

Pathway: formate oxidation to CO2
